Organism: Homo sapiens
Source: ChEA3 tissue library, prostate
Content: genes co-expressed with the factor in samples of this tissue

Co-expressed genes (300):
ADAM15, GNAS, LSM14B, P4HB, TMEM185A, CHRM4, SOWAHD, JUP, RP11-810K23.6, TRIM51BP, LL0XNC01-240C2.1, PFKFB1, ATP5MC1P1, RP11-548K12.4, RP11-598D12.4, RAB41, MATN4, ZNF512B, DSCR4, IGHV7-40, DBN1, PRAME, FAM171A2, AP000351.3, IGHVII-44-2,
DVL2, KCNK13, GANAB, RP11-121C6.4, UNC45A, TMEM190, HLA-DRB9, PGRMC1, CDR2L, AC008268.2, AC103563.3, BAP1, USP22, NHERF1, SLC10A3, FOXD4L4, CBX2, IGHV7-34-1, BSG, GABRG2, NCOA5, OR8A2P, GDI1, LMAN2, RTN3P1,
RP11-570J4.1, MTCYBP13, RETSAT, RP11-107P7.1, INTS4P1, ATP6AP1, CYCSP49, DAG1, TM9SF1, CHMP7, ENTPD2, UGT2B29P, UNC119, THAP12P8, AC103563.2, RP11-93K22.1, EI24P2, SLC6A10P, CYP4F32P, KRT18P55, NOS2P2, MOB1AP1, AC139712.2, RP11-145O15.2, TRPC4AP,
HMGN1P16, YTHDF1, ZKSCAN8P2, AC119403.1, KRT8P27, PABPC1P5, RP11-496I2.8, RP11-271K11.1, CDY22P, SLC2A4RG, RP11-536C10.19, OR10J1, SLC6A8, HSD17B1P1, PDCL3P7, CTHRC1P1, AIRE, RP11-232D9.2, RPL30P5, RP1-172I22.1, CHCHD2P4, RP11-760D2.10, SPEF1, OR4A16, OR5M10,
RP11-505K1.1, RPL36P18, CLPTM1LP1, RP11-570J4.2, IGSF9, TP53I13, RP11-377H23.1, CA10, RP11-392L5.2, RP11-748L13.7, HNRNPCL1, RFPL4A, TAS2R7, RP11-388E23.4, RPS27P5, LYPLA1P1, RP3-377O6.2, RP11-359P18.7, OR9G4, OR6D1P, RPS12P21, CYB5AP4, GMEB2, IGHVIII-38-1, CTD-2267D19.7,
OR56A3, HMGB3P12, BNIP3P31, AC136616.1, AC018712.2, ZNF646P1, RP11-250H24.6, AC010153.3, KRT18P44, ELOCP30, RP11-463H24.1, OR1D4, RP11-72M10.5, CFAP95, IFNWP15, RP11-448N11.3, AC114783.1, LL22NC03-123E1.5, SPEM1, OR5H15, RP4-560B9.6, RP11-11N6.1, MTND2P31, FBXL16, PABPC5,
CTB-88F18.2, FAM234A, PABPC1P2, RP11-342F21.1, KB-1433G4.1, RP11-481E4.1, RP11-1277H1.3, RP11-286H14.2, OR9G3P, RP11-313I2.7, TAS1R2, TNK1, OR2M5, RP11-68L18.2, ARF1, EMD, OR5H14, RP11-814M22.2, GAPDHP41, OR5BR1P, SPAG11A, RP11-318K12.1, AC000095.9, RP5-967N21.2, OR2T12,
GID8, STARD3, TMEM132A, OR5M8, UQCRHP4, KRT8P20, EIF4EBP2P1, TRIM28, AK8, TSSK6, KRT18P50, B4GALNT4, CARS1P2, KIR2DP1, RP11-122C5.2, CTD-2244C20.1, SETSIP, PLA2G12AP2, BCAP31, CCDC34P1, ORMDL3, OR5M1, TCFL5, STRA8, RP11-97F8.1,
PHKBP1, NEK4P2, BUD31P2, RP11-395M19.1, OR6C65, FAM47C, CTD-2521M24.10, VPREB1, RP11-512N21.1, MRGPRX2, SLC44A2, TAOK2, GIT1, KRT128P, CTD-2299I21.1, SFPQP1, INTS15, FAM30C, DDX18P6, RP5-1004I9.2, CTXN1, MTATP6P14, MTCYBP22, TUBB8P2, OR2Z1,
FLT1P1, RP11-78F17.3, ADM5, GMIP, MYPOP, MTND1P31, ABHD17AP9, MAGEA11, CFHR4, RP3-388M5.8, ADAM6, TMSB10P2, CENPUP1, RP11-524L6.3, ZNF72BP, MEN1, RP11-719N22.1, SLC25A39, RP11-9L18.2, VPS16, RP11-338L22.3, PSMA6P3, CYP2C44, PRAMEF9, RP11-101E5.7,
AC008173.1, RP11-1348G14.6, PIP4K2B, GRIA4, H1-10, FDPSP6, H2BW2, RP11-157B13.13, RP11-157B13.3, RP11-589F4.2, PKP3, RP11-339A11.1, SPATA31B1P, RP11-568J23.7, RP11-228G3.1, ERGIC3, OR4A1P, TRAJ33, PAXBP1P1, DNAL4, RP11-218E15.1, RPS7P2, TUBB4BP1, RPL12P36, MMP27,
IGHV3-47, RP11-483E23.9, EIF4E1B, RP11-440D17.6, RP11-38O23.3, RP11-321E2.7, HOMER2P1, RP11-787P24.2, HYOU1, IGHV3-35, TPM3P3, RP11-572P18.2, GTF2IP3, CEP131, MYL6P5, MKRN4P, RP5-905H7.7, CNTNAP3P1, MS4A5, CNN2P7, TELO2, PAGE2, TSPY9, IGBP1P3, RP11-344A7.1

Transcription factor: HSFX1 (heat shock transcription factor family, X-linked 1)
